M13.30 Erythrocytes
Homo sapiens, BloodGen3 blood transcription modules

Module aggregate: A37
Method: co-expression across 16 blood transcriptome conditions

Genes (29):
- ABCC13 (ATP binding cassette subfamily C member 13 (pseudogene))
- ADIPOR1 (adiponectin receptor 1)
- ARL4A (ARF like GTPase 4A)
- ATXN1L (ataxin 1 like)
- BLVRB (biliverdin reductase B)
- CARM1 (coactivator associated arginine methyltransferase 1)
- CES3 (carboxylesterase 3)
- FBXO9 (F-box protein 9)
- FIS1 (fission, mitochondrial 1)
- FKBP8 (FKBP prolyl isomerase 8)
- GLUL (glutamate-ammonia ligase)
- GSPT1 (G1 to S phase transition 1)
- GUK1 (guanylate kinase 1)
- GYPC (glycophorin C (Gerbich blood group))
- HAGH (hydroxyacylglutathione hydrolase)
- HBM (hemoglobin subunit mu)
- HBQ1 (hemoglobin subunit theta 1)
- HPS1 (HPS1 biogenesis of lysosomal organelles complex 3 subunit 1)
- NPRL3 (NPR3 like, GATOR1 complex subunit)
- PBX1 (PBX homeobox 1)
- PTMS (parathymosin)
- SHARPIN (SHANK associated RH domain interactor)
- SLC25A39 (solute carrier family 25 member 39)
- SLC48A1 (solute carrier family 48 member 1)
- ST6GALNAC4 (ST6 N-acetylgalactosaminide alpha-2,6-sialyltransferase 4)
- TMEM86B (transmembrane protein 86B)
- UBL7 (ubiquitin like 7)
- UBXN6 (UBX domain protein 6)
- YBX3 (Y-box binding protein 3)
